Gene list: Papiine alphaherpesvirus 2 multifunctional expression regulator (gene: UL54)
Species: Homo sapiens
Database: Enrichr library Virus-Host PPI P-HIPSTer 2020
Set type: human proteins that interact, or are predicted to interact, with a virus or viral protein
Resource: http://phipster.org/

Genes (10):
H3-4 H3-5 H3C1 SFN YWHAB YWHAE YWHAG YWHAH YWHAQ YWHAZ
